Organism: Homo sapiens
Source: Enrichr library Rummagene signatures
Set type: gene sets mined from supplementary tables of open-access papers
Resource: https://rummagene.com/

Labelled up (47):
- ANGPTL4 (angiopoietin like 4)
- PCDH8 (protocadherin 8)
- ETV5 (ETS variant transcription factor 5)
- FGF9 (fibroblast growth factor 9)
- DYNC1I1 (dynein cytoplasmic 1 intermediate chain 1)
- RELN (reelin)
- CXCL5 (C-X-C motif chemokine ligand 5)
- GLRX (glutaredoxin)
- FABP3 (fatty acid binding protein 3)
- HSD11B1 (hydroxysteroid 11-beta dehydrogenase 1)
- STC1 (stanniocalcin 1)
- NRCAM (neuronal cell adhesion molecule)
- G0S2 (G0/G1 switch 2)
- SCG5 (secretogranin V)
- HTR7 (5-hydroxytryptamine receptor 7)
- ITGA2 (integrin subunit alpha 2)
- ADAM8 (ADAM metallopeptidase domain 8)
- A2M (alpha-2-macroglobulin)
- NALF2 (NALCN channel auxiliary factor 2)
- GLDC (glycine decarboxylase)
- CXCL6 (C-X-C motif chemokine ligand 6)
- ETV1 (ETS variant transcription factor 1)
- TERT (telomerase reverse transcriptase)
- IL33R (interleukin 33 receptor)
- CFHR2 (complement factor H related 2)
- ITGB2 (integrin subunit beta 2)
- DOCK4 (dedicator of cytokinesis 4)
- CFHR1 (complement factor H related 1)
- PEG3 (paternally expressed 3)
- KIF5C (kinesin family member 5C)
- NTM (neurotrimin)
- IL13RA2 (interleukin 13 receptor subunit alpha 2)
- LMO3 (LIM domain only 3)
- MMP11 (matrix metallopeptidase 11)
- SNAP91 (synaptosome associated protein 91)
- KIAA1549L (KIAA1549 like)
- DHRS9 (dehydrogenase/reductase 9)
- CHGB (chromogranin B)
- SIGLEC15 (sialic acid binding Ig like lectin 15)
- SCG3 (secretogranin III)
- PPBP (pro-platelet basic protein)
- RBP4 (retinol binding protein 4)
- CALB1 (calbindin 1)
- ST3GAL6 (ST3 beta-galactoside alpha-2,3-sialyltransferase 6)
- SNAP25 (synaptosome associated protein 25)
- HPN (hepsin)
- HEY1 (hes related family bHLH transcription factor with YRPW motif 1)

Gene list: PMC9279158-41588 2022 1100 MOESM3 ESM.xlsx-Supplementary Table 4-GSEA KRAS 50 UP
Study: PMC9279158
